# hexosaminidase activity

Organism: Homo sapiens
Source: Harmonizome dataset GO Molecular Function Annotations 2023
Set type: molecular function
Association: gene-molecular function associations from curated gene annotations
Measurement: association by literature curation

Catalysis of the cleavage of hexosamine or N-acetylhexosamine residues (e.g. N-acetylglucosamine) residues from gangliosides or other glycoside oligosaccharides. (Gene Ontology, GO_0015929)

Genes (12):
CEMIP CEMIP2 HEXA HEXB HEXD HYAL1 HYAL2 HYAL4 NAGA NAGLU OGA SPAM1

Link: http://amigo.geneontology.org/amigo/term/GO:0015929
